# histamine transport

Organism: Rattus norvegicus
Source: Gene Ontology annotations
Aspect: biological process
Evidence codes: IDA direct assay; IEA electronic annotation; ISO sequence orthology

The directed movement of histamine into, out of or within a cell, or between cells, by means of some agent such as a transporter or pore. Histamine is a physiologically active amine, found in plant and animal tissue and released from mast cells as part of an allergic reaction in humans.

Genes annotated directly (3):
- Slc22a2 (solute carrier family 22 member 2): involved in, IDA PMID:16581093; IDA PMID:16648665; ISO
- Slc22a3 (solute carrier family 22 member 3): acts upstream of or within, ISO | involved in, IDA PMID:16581093; IEA; ISO
- Slc29a4 (solute carrier family 29 member 4): involved in, IEA; ISO

Further genes annotated to more specific terms (13):
- Adcyap1 (adenylate cyclase activating polypeptide 1)
- Btk (Bruton tyrosine kinase)
- Edn1 (endothelin 1)
- Lyn (LYN proto-oncogene, Src family tyrosine kinase)
- Snap23 (synaptosome associated protein 23)
- Slc18a2 (solute carrier family 18 member A2)
- Rab44 (RAB44, member RAS oncogene family)
- Ednra (endothelin receptor type A)
- Adora3 (adenosine A3 receptor)
- Ywhaz (tyrosine 3-monooxygenase/tryptophan 5-monooxygenase activation protein, zeta)
- Ada (adenosine deaminase)
- Csf2 (colony stimulating factor 2)
- Cckbr (cholecystokinin B receptor)

Identifier: GO:0051608
Parent terms: is a nitrogen compound transport
Child terms with annotated genes: histamine secretion (13); histamine uptake (4)
